internal protein amino acid acetylation
Homo sapiens, miEAA, miRPathDB GO Biological process mature

microRNAs (9):
- hsa-let-7b-5p
- hsa-let-7f-2-3p
- hsa-miR-1185-1-3p
- hsa-miR-1185-2-3p
- hsa-miR-21-5p
- hsa-miR-26a-5p
- hsa-miR-342-5p
- hsa-miR-574-3p
- hsa-miR-9-5p
